# nephron morphogenesis (GO:0072028)

Organism: Mus musculus
Source: miEAA, GO Annotations indirect mature

microRNAs (5):
- mmu-miR-142a-5p
- mmu-miR-3062-5p
- mmu-miR-340-5p
- mmu-miR-539-5p
- mmu-miR-741-3p
